# ARTEMETHER

Organism: Homo sapiens
Source: DGIdb

Targets (5):
- ATP1A1 (ATPase Na+/K+ transporting subunit alpha 1): TTD
- CYP2A6 (cytochrome P450 family 2 subfamily A member 6): PharmGKB
- CYP2B6 (cytochrome P450 family 2 subfamily B member 6): PharmGKB
- CYP3A4 (cytochrome P450 family 3 subfamily A member 4): PharmGKB
- CYP3A5 (cytochrome P450 family 3 subfamily A member 5): PharmGKB
